Organism: Homo sapiens
Source: Harmonizome dataset PFOCR Pathway Figure Associations 2024
Set type: pathway
Association: protein-pathway associations extracted from figures in published literature
Measurement: association by literature curation

Genes (14):
- BCR (BCR activator of RhoGEF and GTPase)
- PTEN (phosphatase and tensin homolog)
- MTOR (mechanistic target of rapamycin kinase)
- MDM2 (MDM2 proto-oncogene)
- GRB2 (growth factor receptor bound protein 2)
- MYC (MYC proto-oncogene, bHLH transcription factor)
- EIF4B (eukaryotic translation initiation factor 4B)
- SYK (spleen associated tyrosine kinase)
- BAD (BCL2 associated agonist of cell death)
- RHEB (Ras homolog, mTORC1 binding)
- CD19 (CD19 molecule)
- RBL2 (RB transcriptional corepressor like 2)
- TSC2 (TSC complex subunit 2)
- RXRA (retinoid X receptor alpha)

Gene list: PMC10919309__F4
Elucidating the role of Rhodiola rosea L. in sepsis-induced acute lung injury via network pharmacology: emphasis on inflammatory response, oxidative stress, and the PI3K-AKT pathway (Pathway Figure Optical Character Recognition, )
Study: PMC10919309
Link: https://pfocr.wikipathways.org/figures/PMC10919309__F4.html
